microRNA set: negative regulation of ion transport
Species: Homo sapiens
Database: miEAA, miRPathDB GO Biological process mature

microRNAs (14):
hsa-miR-133b, hsa-miR-451a, hsa-miR-196b-5p, hsa-miR-21-5p, hsa-miR-29b-3p, hsa-miR-422a, hsa-miR-708-5p, hsa-miR-1-3p, hsa-miR-146a-5p, hsa-miR-126-3p, hsa-miR-184, hsa-miR-206, hsa-miR-200c-3p, hsa-miR-143-3p
